Symptomatic Carotid Artery Stenosis
Homo sapiens, Harmonizome dataset DisGeNET Gene-Disease Associations

Link: https://www.disgenet.org/browser/0/1/0/C3695086
Set type: disease
Association: gene-disease associations curated from genetic association studies
Measurement: genetic association by data aggregation from genome-wide association and other genetic association studies

Genes (8):
- AGTR1 (angiotensin II receptor type 1)
- APLN (apelin)
- CD14 (CD14 molecule)
- COX8A (cytochrome c oxidase subunit 8A)
- IL2RA (interleukin 2 receptor subunit alpha)
- ISG20 (interferon stimulated exonuclease gene 20)
- KIT (KIT proto-oncogene, receptor tyrosine kinase)
- LCN2 (lipocalin 2)
